Set: spindle cell sarcoma
Species: Homo sapiens
Database: Harmonizome dataset DISEASES Text-mining Gene-Disease Association Evidence Scores
Description: A sarcoma that results_in cells that are spindle-shaped. They are usually resistant to radiation therapy. (Human Disease Ontology, DOID_4235)
Set type: disease
Association: gene-disease associations from automated text-mining of biomedical literature
Measurement: association by text-mining

Genes (59):
SS18, TLE2, MSRB3, SSX1, OLFM1, USP15, CD34, ELF3, GPS2, DYRK2, CNTNAP1, CALD1, PTGES3, MB, PTPRB, CNTN1, CD68, MYOG, MDM2, ENO2, TP53, TMBIM4, NFATC2, KMT2B, TIA1,
MYEF2, MYOD1, FUS, CDH3, KRT7, HBA1, EWSR1, HBA2, SYP, ANO1, GZMB, SFN, FSCN3, CYLD, NF1, EPB41, FSCN2, F8, HMBS, CD99, FSCN1, PGR, SMO, SPARC, PROS1,
FN1, CLDN7, EPCAM, IGFBP2, KIT, CHEK1, CD163, LAP3, MIB1
